mantle zone of r2Tr
Mus musculus, Enrichr library Allen Brain Atlas

Set type: genes expressed above or below the brain average in a brain structure
Resource: http://www.brain-map.org/

Up-regulated or higher (301):
Fdxacb1 Phox2b Hmgxb4 Batf3 Zmat1 Gsc Rilp Itgb1bp2 Ubap1 Pth Ppp1r27 Cidec Ano10 Pcdhgb5 Cst8 Slc10a5 Myo6 Rbak Hapln1 Hddc2 Vgll2 L3mbtl4 Mto1 Tgfbrap1 Ncf1
Ubqlnl Tmem86b Dok3 Shcbp1 Crygn Rpgrip1l Bcas1 Myom2 Mrpl47 Spdef Calcb Plau Rhbdd3 Prox2 Spr Esyt1 Nog Nop10 Hif1an Fgf18 Mtap Ndufs6 Prr5l Dis3l Zfp689
Iqcf5 Nphs1 Fermt3 Clic3 Ppig Ttc36 Tal2 Mcat Ostf1 Nipbl Gimap1-gimap5 P2ry2 Cox15 C6ORF120 Acmsd Ddt Traf3ip3 Anxa4 Abhd16b Surf2 Srpra C5ORF28 Fam8a1 Scamp1 Ints2
Kcnj13 Gpr82 Kcnrg Cldnd2 Grin2d Gsr Tnfaip3 Mms22l Hspb8 C16ORF72 Ak8 Ggh Sarm1 Tyw1 KIAA1614 Polg2 S100a3 Prap1 Lss Poc1b Helq C1ORF116 Atp1a4 Gem Hpn
Ifna4 Timm8a1 C2cd2 Xaf1 Atp8b1 Spire2 C5ORF63 Il13ra2 Pfdn4 Akap7 SLCO1A2 Faf1 Gemin7 ZNF449 Serpina7 Cd300lb Khk Vegfd Pde1c Tspo2 Irak3 Pstpip2 Irag2 Eci2 C9ORF89
P2rx6 Adamts14 Pacrg Tubgcp4 Itpr2 Cthrc1 Pdgfd Pglyrp2 Gmppb Cmc1 Itga3 Chpf Tnfsf13b Or4k2 Igsf10 Card9 Fbln7 Wdr59 Ptpmt1 ZNF454 Marveld3 Kctd10 Mrm1 Slc45a3 Tesmin
Abca1 Cfl2 Cops9 Dmp1 Ank1 Gucy2f Pfn3 Agtr2 Jpt2 C3ORF17 Qrsl1 Ipo11 Pals1 Otop2 Prmt7 Ano7 Hccs Tlx1 Ppp3r2 Ghrl Tmem207 Colec10 Pgm3 Tsen2 Cblc
Dffa Adsl Cgrrf1 TPD52L3 Sdr9c7 Cenpq Stk32a Lgals1 Gbp2 Pkhd1 Klk14 Fgd4 Myo1g Pwwp3a Cdhr3 Nhlrc3 Kcnj14 Plcd4 Zbtb12 Tk1 Esrp2 Pvalb Krtdap Ddx19b C1ORF158
Coq10a Lrrc26 Smc1a Il12rb2 Pard3b Jak1 Pear1 Tmem167 Ptbp1 Adap2 LOC102723545 Cpm Tiparp Xpnpep2 Nectin4 Cdk1 Ino80c Tgif1 Fbxo40 Pthlh Sftpc Samd4 Tsfm Fitm2 Kank4
Rassf10 Fut7 Lyzl6 Zbtb8os Isl2 Guca2a C9ORF171 Hmcn1 Hbp1 Eef1akmt2 Pkn3 Gdap2 Inhbb Dcaf5 Lyg2 Thg1l Itpr3 Gas2 Tfpi2 Ninj1 Asb17 C5ORF47 Emx2 Cd55 Myadml2
Slc12a2 Cast S1pr2 Parp12 Renbp Upp2 Mmgt1 Dnai1 Zdhhc3 Slmap Hars1 Glyat Zfp41 Slc25a15 Tns1 Erich1 Top1mt REG1B Pappa Hibch Uts2 Sim1 Sec14l3 Lypd5 Jmy
Ankrd9 Pkib Clec5a Tsen15 Usp25 Bpifc Prkaa1 Abca9 Rorc Wfdc9 Spp1 Cep152 Zdhhc1 Zswim1 Ube2l6 Ca7 Has3 Gdf2 Spaca4 Nrm Nr1d2 Adam30 Itga9 Gen1 Anxa9
Tcf15

Down-regulated or lower (300):
Cabp5, Pcdha7, Gprin1, Impg1, Stx1a, Or4k1, Psd, Eif5a, Pof1b, Pdyn, Pou5f1, Ston1, Slc6a7, Plcb3, Trp53rkb, Cebpe, Fam181b, Sestd1, Tbc1d21, Dppa2, Trhde, Arl6, Cbll1, Slc22a15, Fbxl19,
Celf4, Gpr153, Mid1, Dapp1, Hnf4g, Neurl4, Psapl1, Gnb4, Gabra4, Phyh, Rbbp9, Synpr, KIAA2022, Zfp667, Ankrd1, Cndp1, Mcfd2, Pcca, Nck2, Krt81, Gpr19, Pcsk4, Gjb3, Cmklr2, Atg9b,
Fancb, Pheta2, OR4C45, C1ORF95, HMP19, Sack1e, Ebi3, Myl12b, Cxcr4, Ehd2, Il1rapl1, Eef1b2, Mc3r, Pbk, Morn1, Akna, Brip1, Pdcd1, Birc3, Slc14a2, Hspa12b, Grm7, Mmp16, Slc25a43, Pnrc2,
Ly6h, Aass, Pkd1l1, Fgf3, Otx1, Cxadr, Dcx, Fzd2, Pgrmc1, Flrt1, Gria1, Tpo, Pkia, Capsl, Avpr1a, Gata3, Omp, Lypd6, Id3, Cdk5r1, Ercc8, Pcdha5, Rims3, Bpifb4, Rnf186,
Adam10, Cdc42ep4, Ccnd1, Fxyd6, Dyrk2, Trpc4, Nos3, Cyp17a1, Prrc2b, Glrx2, Or51d1, Acvr2b, Lhfpl1, Kcna5, Pcdhga10, Gp6, Rbm4b, Agap2, Stag3, Rnf114, Cys1, Tube1, Ttll10, Rapgefl1, Pou2f3,
Fjx1, Calb1, Gucy1b1, Rab11fip3, Kif15, Ntrk2, Txn2, Lgsn, Dapk2, Nupr1, OR1S1, Os9, Pcdhga11, P2rx2, Ppef1, Lama4, Plxnc1, Exoc6, Hemgn, Cd46, Pde4b, KIAA1024L, Gnat2, Insl5, Or10q1,
Galr2, Kat8, Wnt9a, Cacnb3, Slc10a1, Tet2, Abl2, Ppef2, Mpzl3, Or56a3, Mef2c, Sgsm2, Twist2, Bex4, Bcl3, Vip, Slc6a1, Dmrta1, Ldha, Vwde, Slc1a3, Fam81b, Pdgfra, Mrpl50, Fads1,
Grik5, Tnfsf13, Btg3, Nfkbil1, Tmem176b, Sh3kbp1, Cxcl14, Trim27, Vamp2, Bcl11a, Meig1, Cadm2, Hspa2, Syt1, Rcn1, Fmnl3, Txnip, Pkhd1l1, Syt10, Med1, Adh4, C11ORF91, Lingo2, Scn2b, Irf8,
Unk, Prph2, Rpl30, Ube2k, Lrtm1, Il7r, Pamr1, Kcng3, Gramd2a, Kctd12, C16ORF78, Cdk5, Ucp1, C9ORF142, Pcdhga12, Toe1, Zdhhc22, Khsrp, Upk3b, Igfbp3, Arsj, Erp29, D2hgdh, Unc5d, Ephx3,
Zw10, Plxnb2, Rgma, Mpzl1, Gpc3, Tlr9, Gpr179, Synpo, Pdzrn4, RSPH3, Hspa1l, Plekhg2, Scn2a, Gp1bb, Tnfsf18, Rfx3, Dram1, Csf3r, Hook1, Wdr72, Camk2a, Gap43, Snca, Rtn4rl1, Lin9,
Ramp2, Fosb, Kcp, Tnfrsf8, Fam76a, T, Foxl1, Hpcal4, Thsd4, Usp12, Gpr83, Pts, Mtch1, Gpa33, Prok2, Kcnh6, Tnfsf15, Fam117b, Ark2c, Ramp1, Rhbdf1, Asnsd1, Prkg2, Rimklb, Glce,
Slc25a44, Tmed1, Prox1, Cacna1e, Camkk2, Xbp1, Mcm2, Cdh11, Tfap2d, Lrrc8d, Usp46, Ccdc15, Avl9, Nt5dc3, Tmem119, Dcaf7, Sp4, Dph3, Nfkb2, Igsf8, Col25a1, Asxl3, Cntln, Fads2, Gtf2i
